# mir-19

Organism: Rattus norvegicus
Source: miEAA, miRBase Family precursor

microRNAs (3):
rno-mir-19a rno-mir-19b-1 rno-mir-19b-2
